Organism: Xenopus laevis
Source: Gene Ontology annotations
Aspect: cellular component
Evidence codes: IDA direct assay; IEA electronic annotation; IPI physical interaction; ISS sequence or structural similarity

Genes annotated directly (15):
- patl2.L (protein associated with topoisomerase II homolog 2 L homeolog): part of, IDA PMID:20826699; IPI with cpeb1.L PMID:17942399
- eif4enif1.S (eukaryotic translation initiation factor 4E nuclear import factor 1 S homeolog): part of, IPI with cpeb1.L PMID:17942399
- elavl2.L (ELAV like neuron-specific RNA binding protein 2 L homeolog): part of, IDA PMID:16199879; IDA PMID:16930598; IPI with ddx6.L PMID:17942399; IPI with igf2bp3.L PMID:19458392; 5 more
- elavl1.S (ELAV like RNA binding protein 1 S homeolog): part of, IPI with igf2bp3.L PMID:19458392; IPI with ddx6.L PMID:19458392; IPI with lsm14b.S PMID:19458392; IPI with lsm14b.L PMID:19458392; 2 more
- igf2bp3.L (insulin like growth factor 2 mRNA binding protein 3 L homeolog): part of, IPI with elavl1.L PMID:19458392; IPI with elavl2.L PMID:19458392
- ddx6.L (DEAD-box helicase 6 L homeolog): part of, IPI with lsm14a.L PMID:17074753; IPI with elavl1.L PMID:17942399; IPI with cpeb1.L PMID:17942399; IPI with elavl2.L PMID:17942399; 4 more
- elavl1.L (ELAV like RNA binding protein 1 L homeolog): part of, IDA PMID:16199879; IDA PMID:16930598; IPI with ddx6.L PMID:17942399; IPI with igf2bp3.L PMID:19458392; 5 more
- lsm14b.S (LSM family member 14B S homeolog): part of, IPI with elavl1.L PMID:19458392; IPI with elavl2.L PMID:19458392; IEA
- patl1.L (protein associated with topoisomerase II homolog 1 L homeolog): part of, IDA PMID:20826699
- lsm14a.S (LSM14A mRNA processing body assembly factor S homeolog): part of, ISS; IEA
- ybx2.L (Y-box binding protein 2 L homeolog): part of, IPI with cpeb1.L PMID:17942399; IPI with ddx6.L PMID:9023105; IEA
- cpeb1.L (cytoplasmic polyadenylation element binding protein 1 L homeolog): part of, IPI with ybx2.L PMID:17942399; IPI with ddx6.L PMID:17942399; IPI with patl2.L PMID:17942399; IPI with lsm14b.L PMID:17942399; 1 more
- ybx2.S (Y-box binding protein 2 S homeolog): part of, IPI with ddx6.L PMID:9023105; IEA
- lsm14b.L (LSM family member 14B L homeolog): part of, IPI with cpeb1.L PMID:17942399; IPI with elavl1.L PMID:19458392; IPI with elavl2.L PMID:19458392; IEA
- lsm14a.L (LSM14A mRNA processing body assembly factor L homeolog): part of, IPI with ybx2.L PMID:17074753; IPI with ddx6.L PMID:17074753; IEA

Genes annotated directly: part of, IEA (39):
snu13.L rpp21.S hnrnpu.L rps2.S ybx1.S mvp.L snrnp35.L larp6.L ssb.L mrps5.L ybx1.L rpp14.S rbms1.S rbms3.L hnrnpa3.L larp6.S celf1.S rpl7a.L elavl2.S elavl4.L nhp2.L rps2.L snu13.S ybx3.S hnrnpu.S
rbms3.S rbms2.S larp6l.S ssb.S hnrnpa3.S rpl7a.S rbms1.L rbms2.L larp6l.L elavl3.L mvp.S celf2.S nhp2.S larp7.L

Genes annotated directly: part of, ISS (5):
- ilf3.L (interleukin enhancer binding factor 3 L homeolog)
- mrpl41.L (mitochondrial ribosomal protein L41 L homeolog)
- pabpn1.L (poly(A) binding protein, nuclear 1 L homeolog)
- mrpl41.S (mitochondrial ribosomal protein L41 S homeolog)
- pabpn1.S (poly(A) binding protein, nuclear 1 S homeolog)

Further genes annotated to more specific terms (265):
acd.L, acd.S, ago1.L, ago2.L, ago2.S, ago3.L, ago4.L, aqr.L, bms1.L, bop1.L, bop1.S, casc3.L, cd2bp2.L, cd2bp2.S, cdc40.L, cdc40.S, cfap410.S, cwc15.L, cwc15.S, cwc22.S, cwc27.S, ddx42.L, dhx29.L, dhx9.L, eif3a.L,
eif3a.S, eif3b.L, eif3b.S, eif3c.L, eif3c.S, eif3d.S, eif3e.L, eif3e.S, eif3f.S, eif3g.L, eif3g.S, eif3h.L, eif3h.S, eif3i.L, eif3i.S, eif3j.L, eif3j.S, eif3k.L, eif3k.S, eif3l.L, eif3l.S, eif3m.L, eif3m.S, fbl.S, fcf1.L,
fcf1.S, ftsj3.L, gemin2.S, gpkow.S, htatsf1.S, imp4.S, khdc4.L, lsm3.L, lsm3.S, lsm4.L, lsm4.S, lsm8.L, lsm8.S, luc7l.L, luc7l.S, luc7l2.S, luc7l3.L, luc7l3.S, mphosph10.L, mrpl15.L, mrpl20.L, mrpl23.S, mrpl24.L, mrpl28.L, mrpl30.S,
mrpl32.L, mrpl32.S, mrpl40.S, mrpl45.L, mrpl51.L, mrpl52.L, mrpl52.S, mrpl55.L, mrps11.L, mrps12.L, mrps12.S, mrps16.L, mrps17.L, mrps18b.L, mrps18b.S, mrps18c.L, mrps18c.S, mrps2.L, mrps2.S, mrps24.S, mrps26.L, mrps27.L, mrps31.L, mrps31.S, mrps6.S,
mrps7.L, naf1.L, ngdn.L, nol6.L, nop14.L, nop56.L, nop58.L, nop58.S, nsa2.L, pes1.L, pes1.S, pno1.L, pop1.L, pop4.L, pop5.L, pop7.L, pop7.S, prpf18.L, prpf3.S, prpf31.L, prpf31.S, prpf38a.S, prpf8.S, rbm17.L, rbm8a.L,
rbm8a.S, rbmx.S, rpl10a.S, rpl12.L, rpl12.S, rpl13a.L, rpl13a.S, rpl14.S, rpl15.L, rpl15.S, rpl17.L, rpl17.S, rpl18.L, rpl18.S, rpl18a.L, rpl18a.S, rpl19.L, rpl19.S, rpl21.L, rpl23.L, rpl23a.L, rpl23a.S, rpl26l1.L, rpl26l1.S, rpl27a.L,
rpl27a.S, rpl3.L, rpl3.S, rpl30.L, rpl30.S, rpl31.S, rpl35.L, rpl35.S, rpl35a.S, rpl37.L, rpl37.S, rpl37a.L, rpl5.L, rpl5.S, rpl6.L, rpl6.S, rpl7.L, rpl7.S, rpl8.L, rpl8.S, rplp1.L, rplp2.L, rplp2.S, rplp2l.S, rpp38.S,
rpp40.L, rps14.L, rps15.L, rps15.S, rps20.L, rps20.S, rps21.S, rps23.S, rps24.L, rps27.S, rps3.L, rps3.S, rps3a.L, rps3a.S, rps5.L, rps5.S, rps6.S, rps8.S, rps9.S, rpsa.L, rpsa.S, rrp1b.L, rrp1b.S, sart1.S, sf3a3.S,
sf3b1.L, sf3b1.S, sf3b5.S, slu7.L, slx9.L, smu1.S, snd1.L, snd1.S, snrnp200.S, snrnp40.L, snrnp40.S, snrnp70.L, snrpa.S, snrpa1.L, snrpa1.S, snrpb2.L, snrpb2.S, snrpc.S, snrpd2.L, snrpd3.L, snrpd3.S, snrpe.L, snrpe.S, snrpf.S, snrpg.L,
snrpg.S, snw1.L, snw1.S, srp14.L, srp14.S, srp19.L, srp19.S, srp54.L, srp54.S, srp68.L, srp68.S, srp72.S, srp9.L, srp9.S, srrm1.L, srrm1.S, syf2.S, tarbp2.L, tarbp2.S, tbl3.L, tert.L, tfip11.L, txnl4a.S, txnl4b.S, uba52.S,
utp11.L, utp14a.L, utp15.L, utp23.L, utp4.L, utp4.S, wdr12.S, wdr36.L, wdr36.S, wdr75.L, yju2.L, zcrb1.L, zmat2.L, zmat2.S, znf830.S

GO term: ribonucleoprotein complex
A macromolecular complex that contains both RNA and protein molecules.
Identifier: GO:1990904
Synonyms: protein-RNA complex; RNA-protein complex; RNP
Parent terms: is a protein-containing complex
Child terms with annotated genes: spliceosomal complex (52); telomerase holoenzyme complex (3); sno(s)RNA-containing ribonucleoprotein complex (14); small nuclear ribonucleoprotein complex (39); ribonuclease P complex (8); preribosome (40); RNAi effector complex (10); ribosomal subunit (104); signal recognition particle (11); cytosolic translation preinitiation complex (25); histone pre-mRNA 3'end processing complex (1)
